Organism: Rattus norvegicus
Source: miEAA, RNALocate mature

microRNAs (1):
- rno-miR-206-3p

microRNA set: Ribosome
